# TFIIB-class transcription factor binding

Organism: Macaca mulatta
Source: Gene Ontology annotations
Aspect: molecular function
Evidence codes: IEA electronic annotation

Binding to a general RNA polymerase II transcription factor of the TFIIB class, one of the factors involved in formation of the preinitiation complex (PIC) by RNA polymerase II.

Genes annotated directly: enables, IEA (4):
- ESR1 (estrogen receptor 1)
- FOXF2 (forkhead box F2)
- TBP (TATA-box binding protein)
- TCF4 (transcription factor 4)

Identifier: GO:0001093
Parent terms: is a RNA polymerase II general transcription initiation factor binding
